OLEIC ACID
Homo sapiens, DGIdb

Targets (11):
- PLD2 (phospholipase D2): activator; GuideToPharmacology
- PLK1 (polo like kinase 1): DTC
- KCNH2 (potassium voltage-gated channel subfamily H member 2): DTC
- HSD17B10 (hydroxysteroid 17-beta dehydrogenase 10): DTC
- KDM4A (lysine demethylase 4A): DTC
- FFAR4 (free fatty acid receptor 4): agonist; GuideToPharmacology
- PPARA (peroxisome proliferator activated receptor alpha): DTC
- FFAR1 (free fatty acid receptor 1): agonist; GuideToPharmacology
- USP1 (ubiquitin specific peptidase 1): DTC
- GMNN (geminin DNA replication inhibitor): DTC
- KAT2A (lysine acetyltransferase 2A): DTC
